Relations of Homo sapiens GPR162 in curated interaction databases, through Pathway Commons

GPR162 interacts with HNRNPH1 (BioGRID) [PMID 26760575]; SHANK3 (IntAct/BioGRID) [PMID 21653829]; UBQLN1 (IntAct/BioGRID) [PMID 32296183]; UBQLN2 (IntAct/BioGRID) [PMID 32296183].